# nucleus (GO:0005634)

Organism: Danio rerio
Source: FishEnrichr library GO Cellular Component 2018
Set type: genes annotated to a Gene Ontology cellular component

Genes (2162):
aak1a, aak1b, actb1, adad1, adad2, adar, adarb1a, adarb1b, adarb2, adi1, adka, adkb, adprs, aff2, aff3, aff4, afg1lb, agap1, agap2, agap3, agbl5, agtpbp1, ahr2, ahrra, aicda,
airim, ajuba, ak6, akt3a, aktip, alg2, alkbh2, alkbh5, alkbh8, alox12, alx1, anapc11, ankra2, ankrd11, ankrd1a, ankrd1b, ankrd2, ankrd52b, ankrd6a, ankrd6b, anp32a, anp32b, anp32e, apbb1, apbb2b,
apbb3, apc, apex1, apex2, api5, aplf, apobec2a, apobec2b, appl1, appl2, aptx, aqr, arb2a, arhgap17a, arhgap17b, arid3a, arid3b, arid4a, arid5a, arid5b, ark2ca, ark2cb, arl14ep, arl3b, arnt2,
arvcfa, arvcfb, ascc3, ascl1a, ascl1b, asxl1, asxl2, atad2, atad2b, atad5a, atad5b, atf3, atf4a, atf4b, atf5a, atf5b, atm, atn1, atp1b4, atr, atxn1a, atxn1b, atxn3, aurkb, bach2a,
bach2b, bag6l, barhl1a, barhl1b, barhl2, barx1, barx2, batf, batf3, bcl11aa, bcl11ab, bcl11ba, bcl11bb, bcl6aa, bcl6ab, bcl6b, bhlhe40, bhlhe41, birc2, birc5a, birc5b, birc6, birc7, blm, bmp2k,
bnc2, brat1, brca2, brd4, brdt, brip1, brsk2a, brsk2b, brwd1, brwd3, btg1, btg2, btg3, btg4, bysl, cabin1, cacybp, calb1, calb2a, calb2b, calm1a, calml4a, calml4b, camk4, camta1a,
camta1b, camta2, cand1, cand2, carm1, carnmt1, catip, cbfa2t2, cbfa2t3, cbfb, cc2d1a, cc2d1b, ccdc69, ccna1, ccna2, ccnb1, ccnb2, ccnb3, ccnc, ccnd1, ccnd2a, ccnd2b, ccnd3, ccndbp1, ccne1,
ccne2, ccnf, ccng1, ccng2, ccnh, ccni, ccni2, ccnj, ccnjl, ccnk, ccnl1a, ccnl1b, ccno, ccnt1, ccnt2a, ccnt2b, cdc14aa, cdc14ab, cdc14b, cdc25b, cdc25d, cdc6, cdc7, cdc73, cdca5,
cdca7a, cdca7l, cdk1, cdk10, cdk11b, cdk12, cdk13, cdk14, cdk15, cdk16, cdk19, cdk2, cdk20, cdk21, cdk4, cdk5, cdk6, cdk7, cdk8, cdk9, cdkl1, cdkl5, cdkn1ba, cdkn1bb, cdkn3,
cdt1, cdx1b, cdx4, cdyl, celf1, celf2, celf3a, celf3b, celf4, celf5a, celf5b, cenpa, cep290, cerkl, cetn2, cetn3, cetn4, chaf1a, chaf1b, chchd10, chchd2, chd1l, chek1, chek2, chfr,
chico, cica, cicb, cipca, cipcb, cirbpa, cirbpb, cited2, cited4a, cited4b, clic1, clic2, clic3, clic4, clic5a, clp1, clu, clul1, cmasa, cmtr1, cmtr2, cnot6l, cops2, cops5, cp,
cpap, cpeb1a, cpeb1b, cpeb2, cpeb3, cpeb4a, cpsf1, cramp1, crbn, crebbpa, crebl2, crebzf, crlf3, crtc1a, crtc1b, crtc2, crtc3, cry1a, cry1b, cry2, csnk1a1, csnk1da, csnk1db, csnk1e, csnk1g1,
csnk1g2a, csnk1g2b, cstf3, ctcf, ctnnb1, ctnnb2, ctnnd1, ctnnd2a, ctnnd2b, ctr9, cux1a, cux1b, cux2a, cux2b, cwc15, dacha, dachb, dachc, dachd, dapk1, dapk2a, dapk2b, dapk3, daxx, dazap1,
dbf4, dbf4b, dbpa, dbpb, dbr1, dcaf7, dclk2a, dcps, ddb1, ddx11, deaf1, def6a, def6b, def6c, dek, depdc1, dhx30, dhx36, dhx8, dhx9, dicer1, dmrt2a, dmrt2b, dmrta2, dna2,
dnajc2, dnajc8, dnajc9, dnase1, dnase1l1, dnase1l1l, dnase1l4, dnd1, dnmt1, dnph1, dntt, dot1l, dpf1, dpf2, dpf2l, dpf3, dph3, drap1, drl, drosha, dtl, dtymk, dusp1, dusp11, dusp2,
dusp23a, dusp23b, dusp4, dusp5, dynll2a, dzip1, eapp, ebf1a, ebf1b, ebf2, ebf3a, ebf3b, ecd, ecsit, edf1, eef1akmt2, eef1g, efcab11, egr1, egr2a, egr2b, egr3, egr4, ehf, eif1ad,
eif3ea, eif3eb, eif4ea, elac1, elf1, elf2a, elf2b, elf3, elk1, elk3, elk4, elp3, elp5, emp2, eomesa, epas1a, epas1b, ercc2, ercc5, erf, erfl1, erfl3, erg, espl1, esr1,
esrp1, esrp2, esrra, esrrd, esrrga, ets2, etsrp, etv1, etv4, etv5a, etv5b, etv7, eve1, ewsr1a, ewsr1b, exd2, exo1, exo5, eya1, eya2, eya3, eya4, fam120b, fam120c, fam53b,
fan1, fancd2, fank1, fbh1, fbxl17, fbxl18, fbxl3a, fbxl3b, fbxl3l, fbxo43, fbxo5, fev, fezf2, fhl2a, fhl2b, fhl3a, fhl3b, fhl5, fibpb, fign, fignl1, fli1, fli1rs, fmr1, fosaa,
fosab, fosb, fosl1a, fosl1b, fosl2, foxa, foxa1, foxa2, foxa3, foxb1a, foxb1b, foxb2, foxc1a, foxc1b, foxd1, foxd2, foxd3, foxd5, foxd7, foxe1, foxe3, foxh1, foxi1, foxi2, foxi3a,
foxi3b, foxk1, foxk2, foxl1, foxl2a, foxl2l, foxn4, foxo1a, foxo1b, foxo3a, foxo3b, foxo4, foxo6a, foxo6b, foxq1a, foxq1b, foxq2, fus, fxr1, fxr2, fyna, gabpa, gadd45aa, gadd45ab, gadd45ba,
gadd45bb, gadd45ga, gadd45gb, gamt, gapdh, gata1a, gata1b, gata2a, gata2b, gata3, gata4, gata5, gata6, gatad1, gb:ai877918, gb:am422109, gb:co360592, gcfc2, gchfr, gckr, gcm2, gemin2, gfi1ab, gfi1b, ggnbp2,
gli2a, glis2a, glis2b, gmeb1, gon4lb, gpatch1, gpbp1l1, gpkow, grhl1, grhl2a, grhl2b, grhl3, grhpra, grhprb, h2af1al, h3f3a, hace1, helt, henmt1, her1, her11, her12, her13, her15, her2,
her4.1, her5, her7, her8, her8a, herc2, hes1, hes2, hes3, hes4, hes6, hey1, hey2, heyl, hhex, hic1, hic1l, hic2, hif1aa, hif1ab, hif1al, hif1al2, hif1an, hikeshi, hlfa,
hlfb, hmga1b, hmga2, hmgb1a, hmgb1b, hmgb2a, hmgb2b, hmgb3a, hmgb3b, hnf1a, hnf1ba, hnf1bb, hnrnpa0a, hnrnpa0b, hnrnpa1a, hnrnpa1b, hnrnpa3, hnrnpaba, hnrnpabb, hnrnpca, hnrnpcb, hnrnpd, hnrnpdl, hnrnpm, homeza,
homezb, hopx, hormad1, hoxa2b, hoxa3a, hoxa4a, hoxa5a, hoxb2a, hoxb3a, hoxb4a, hoxb5a, hoxb5b, hoxb6a, hoxb6b, hoxb7a, hoxc3a, hoxc4a, hoxc5a, hoxc6a, hoxc6b, hoxd3a, hoxd4a, hsbp1a, hsbp1l1, hsc70,
hsf1, hsf2, hsf4, hsf5, hsp70, hsp70l, hsp90aa1, hsp90ab1, hspa13, hspa4a, hspa4b, hspa4l, hspa5, hspa8, hspb1, hsph1, hunk, huwe1, id1, id2a, id2b, id3, id4, ier2a, ifrd1,
igfbp3, ikbkg, ilf3a, ilf3b, inka1a, inka1b, ino80da, ino80db, inpp5ka, inpp5kb, insm1a, insm1b, ippk, irak1, irak3, irf1b, irf2bp1, irf2bp2a, irf2bp2b, irf2bpl, irf4a, isg15, isl1a, iws1, jarid2a,
jarid2b, jazf1a, jazf1b, jdp2a, jdp2b, jmjd1ca, jmjd1cb, jmy, jupa, kansl3, kat2a, kat2b, kat5a, kat5b, kat6a, kat6b, kat7a, kat7b, kat8, katna1, katnal1, katnal2, kcnip1a, kdm1a, kdm3b,
kdm4aa, kdm4ab, kdm4b, kdm4c, kdm5ba, kdm5bb, kdm5c, kdm6a, kdm6al, kdm6ba, kdm6bb, kdm8, khdc4, kif11, kif18a, kif20a, kif20ba, kif20bb, kif23, kif2a, kif2c, kifc1, kin, kiss1rb, klf1,
klf11a, klf11b, klf12a, klf12b, klf13, klf15, klf17, klf2a, klf2b, klf3, klf4, klf5a, klf5b, klf5l, klf6a, klf6b, klf7a, klf7b, klf8, klf9, klhdc10, lats2, ldb1a, ldb2a, ldb2b,
leo1, lhpp, lhx1a, lig1, lig3, limd1a, limk2, lin28ab, lmcd1, lmo1, lmo2, LOC100001242, LOC100001363, LOC100001832, LOC100148620, LOC100149352, LOC100150619, LOC100329258, LOC100329723, LOC100330167, LOC100330321, LOC100330838, LOC100332070, LOC100332458, LOC100332787,
LOC100333012, LOC100333031, LOC100334756, LOC100534765, LOC100534892, LOC100534908, LOC100535113, LOC100535286, LOC100535385, LOC100535468, LOC100535969, LOC100536030, LOC100536312, LOC100536348, LOC100536587, LOC100536609, LOC100536649, LOC100537032, LOC100537377, LOC100537400, LOC100537431, LOC100537572, LOC100537584, LOC100537891, LOC100538123,
LOC100538179, LOC100538196, LOC100538333, LOC101882607, LOC101882721, LOC101882892, LOC101883087, LOC101883230, LOC101883594, LOC101883642, LOC101883779, LOC101883902, LOC101883936, LOC101883959, LOC101884037, LOC101884482, LOC101884528, LOC101884850, LOC101885450, LOC101885606, LOC101885678, LOC101885828, LOC101885996, LOC101886047, LOC101887036,
LOC103909472, LOC103909914, LOC103910042, LOC103911588, LOC103911606, LOC103911624, LOC103911751, LOC108179151, LOC108181150, LOC108183429, LOC108183430, LOC108184006, LOC557537, LOC559538, LOC563292, LOC568955, LOC569391, LOC571757, LOC571865, LOC572670, LOC793338, loxl2a, loxl2b, loxl3a, loxl3b,
lpin1a, lrrc51, lrwd1, lta4h, ltv1, lyl1, mab21l2, maea, maf1a, maf1b, mak, mapk1, mapk10, mapk11, mapk12a, mapk12b, mapk13, mapk14a, mapk14b, mapk15, mapk3, mapk4, mapk6, mapk7, mapk8b,
mapk9, mapkapk2a, mapkapk2b, mapkapk3, mapkapk5, mastl, max, mbd1b, mbd2, mbd3a, mbd3b, mbd6, mbnl1, mbnl2, mbnl3, mcm10, mcmbp, mcrip1, mecp2, med10, med12, med15, meig1, meioc, meis1b,
meis3, melk, meox1, meox2a, meox2b, mespaa, mespab, mespba, mespbb, mettl1, mettl14, mettl16, mettl22, mettl3, mettl4, mgmt, mical2b, mical3a, mical3b, mideasa, mideasb, mier1a, mier1b, mier2, mier3a,
mier3b, mis18a, mkks, mknk1, mknk2a, mknk2b, mlf1, mlf2, mlx, mlxip, mnx1, morc2, mrpl44, msgn1, msi1, msi1a, msi2a, msi2b, mt2, mta1, mta2, mta3, mtdha, mtdhb, mtf1,
mtor, mtrex, mtus1a, mtus1b, mtus2a, mus81, mustn1a, mvp, mxa, mxb, mxd, mxf, mxg, myca, mycbp2, mych, myef2, myf5, myf6, myg1, myo15b, myod1, myog, myrf, mysm1,
myt1a, myt1b, myt1la, naa20, naa38, naa50, nab1a, nab1b, nab2, naca, naif1, nasp, ncbp3, ncoa1, ncoa2, ncoa3, ncor1, ncor2, nedd8l, neil1, neil3, nfat5a, nfat5b, nfatc1, nfatc2a,
nfatc3a, nfatc3b, nfatc4, nfe2, nfe2l1a, nfe2l1b, nfe2l2a, nfe2l2b, nfe2l3, nfia, nfic, nfil3, nfil3-2, nfil3-4, nfil3-5, nfil3-6, nfixa, nfixb, nfkbil1, nfkbiz, nfxl1, nfyc, ngfra, ngfrb, ngly1,
ngrn, nhlh2, nim1ka, nipbla, nipblb, nktr, nlk1, nlk2, nmd3, nmnat1, noc3l, nono, nos1, nos2a, nos2b, nosip, npas1, npas4a, npas4b, npas4l, nploc4, nr0b1, nr0b2a, nr0b2b, nr1d1,
nr1d2b, nr1d4a, nr1d4b, nr1h3, nr1h4, nr1h5, nr1i2, nr2e3, nr3c1, nr4a1, nr4a2a, nr4a2b, nr4a3, nr6a1a, nr6a1b, nrf1, nrip1a, nrip1b, nsmce1, nsmce4a, nsun2, ntaq1, nthl1, ntmt1, nuak1a,
nuak1b, nuak2, nucleolin, nudt3a, nudt3b, nudt4a, nudt4b, nufip1, nup42, nup50, nupr1b, nvl, nxf1a, nxf1b, oaz1a, oaz1b, oaz2a, oaz2b, ocrl, ofd1, ogg1, oip5, ompb, onecut1, onecut2,
onecut3a, onecutl, optn, osgep, otub1a, otub1b, otud7b, ovca2, ovol1a, pabpc1a, pabpc1b, pabpc1l, pabpc4, padi2, paf1, pald1a, pald1b, pals1a, papola, papolg, pard6a, pard6b, pard6ga, pard6gb, parga,
pargl, park7, parp2, parp3, pask, pax2a, pax3a, pax6a, pax7a, pax7b, paxbp1, pbx4, pcgf5a, pcgf5b, pcgf6, pcna, pdcd4a, pdcd4b, pdcd5, pdik1l, pds5a, pds5b, pdx1, per1a, per1b,
per2, per3, phax, phf10, phf12a, phf12b, phf13, phf23a, phf23b, phip, phkg1b, pias4a, pin1, pir, pithd1, pitpnaa, pitx1, pitx2, pitx3, piwil2, pkib, pkig, pkmyt1, pknox1, pkp1b,
pkp2, pkp3a, pkp3b, pkp4, pla2g4aa, pla2g4ab, plaa, plag1, pnkp, pnrc1, pnrc2, pogza, polb, polh, polk, poln, polq, pomp, pop7, pou1f1, pou4f3, pparaa, pparab, pparda, ppardb,
pparg, ppargc1a, ppargc1b, ppef1, ppef2a, ppib, ppig, ppil1, ppil2, ppil4, ppm1e, ppm1h, ppp1r11, ppp1r13ba, ppp1r13bb, ppp1r7, ppp1r8a, ppp1r8b, ppp2r5a, ppp2r5b, ppp2r5ca, ppp2r5cb, ppp2r5d, ppp2r5ea, ppp2r5eb,
ppp4r2a, ppp4r2b, ppp5c, pprc1, prdm10, prdm11, prdm12b, prdm13, prdm14, prdm1a, prdm1b, prdm1c, prdm2a, prdm2b, prdm4, prdm5, prdm9, primpol, prkaa1, prkab1a, prkab1b, prkcbb, prkci, prkdc, prmt5,
prmt6, prmt7, prox1a, prox2, prox3, prpf4ba, prpf4bb, prr11, psen1, psen2, psma1, psma2a, psma3, psma4, psma5, psma6a, psma6b, psma6l, psma8, psmb1, psmb10, psmb11b, psmb12, psmb2, psmb3,
psmb4, psmb5, psmb6, psmb7, psmb8a, psmb9a, psmc5, psmd1, psmd13, psmd9, psme4a, psme4b, psmg2, pspc1, ptf1a, ptges3a, ptges3b, ptmab, ptp4a1, ptp4a2a, ptp4a2b, ptp4a3a, ptpa, ptpdc1a, ptpdc1b,
pttg1, pttg1ipa, pttg1ipb, puraa, purab, purba, purbb, purg, pus1, pus3, pus7, pus7l, pvalb1, pvalb2, pvalb3, pvalb4, pvalb5, pvalb6, pvalb7, pvalb8, pvalb9, pwp1, rack1, rad18, rad52,
rag1, rai1, raly, ran, ranbp1, ranbp3a, ranbp3b, ranbp9, raraa, rarab, rarga, rargb, raver1, raver2, rb1, rbfox1, rbfox1l, rbfox2, rbfox3a, rbfox3b, rbl1, rbl2, rbm11, rbm14b, rbm15,
rbm15b, rbm22, rbm24a, rbm24b, rbm26, rbm27, rbm28, rbm38, rbm7, rbms1a, rbms2a, rbms2b, rbms3, rbpja, rbpjb, rbpjl, rbx1, rcor1, rcor2, rcor3, recql, recql4, recql5, rela, rerea,
rereb, rest, rfc1, rfc2, rfc3, rfc4, rfc5, rfx1a, rfx1b, rfx2, rfx3, rfx4, rfx5, rfx6, rfxank, rfxap, rgn, rgs8, rif1, rigi, riok2, riox1, ripply1, ripply2, ripply3,
rmi2, rmnd5b, rmp64, rnf111, rnf168, rnf2, rnf25, rnf7, rnf8, rnmt, rpap1, rpap2, rps27a, rps3, rps6ka4, rps6ka5, rps6kb1a, rps6kb1b, rraga, rragca, rragcb, rragd, rreb1a, rreb1b, rrn3,
rrp1, rsf1a, rsf1b, rtca, rtcb, rtel1, rtf1, rtf2, rtraf, runx1, runx2a, runx2b, runx3, s100a10a, s100pbp, safb, sall1a, sall1b, sall2, sall3a, sall3b, sall4, samhd1a, samsn1a, samsn1b,
sap30bp, sars1, sash3, satb1a, satb2, saxo6, sb:cb449, sbno1, sbno2a, scai, scgn, scnm1, scrt1a, scrt1b, scrt2, sdad1, sde2, senp2, senp3a, senp3b, senp5, setd6, setdb2, sf3b3, sf3b4,
sfpq, sfr1, sgk1, sgk2b, shfl, shmt1, shoc2, si:busm1-105l16, si:ch1073-127d16, si:ch1073-147h9, si:ch1073-224n8, si:ch1073-349o24, si:ch1073-55a19, si:ch211-110e21, si:ch211-113e8, si:ch211-117k10, si:ch211-130m23, si:ch211-131k2, si:ch211-132b12, si:ch211-13f8, si:ch211-141o9, si:ch211-152f23, si:ch211-153j24, si:ch211-154o6, si:ch211-15d5,
si:ch211-161m3, si:ch211-162i8, si:ch211-163b2, si:ch211-165g14, si:ch211-166g5, si:ch211-177d9, si:ch211-195b13, si:ch211-195h23, si:ch211-198a12, si:ch211-202a12, si:ch211-203b8, si:ch211-207i20, si:ch211-210b2, si:ch211-212k18, si:ch211-212k5, si:ch211-220i18, si:ch211-222k6, si:ch211-223a21, si:ch211-226o13, si:ch211-22d5, si:ch211-232b12, si:ch211-235i11, si:ch211-241b2, si:ch211-241e1, si:ch211-251p5,
si:ch211-253b8, si:ch211-255p10, si:ch211-260e23, si:ch211-261d7, si:ch211-262e15, si:ch211-269m15, si:ch211-276c2, si:ch211-51a19, si:ch211-59d15, si:ch211-63o20, si:ch211-79k12, si:ch211-89o9, si:ch73-109d9, si:ch73-138e16, si:ch73-144d13, si:ch73-21k16, si:ch73-221f6, si:ch73-236c18, si:ch73-266f23, si:ch73-299h12, si:ch73-302a13, si:ch73-367f21, si:ch73-386h18, si:ch73-40a17, si:ch73-41e3,
si:ch73-52f15, si:ch73-59f11, si:ch73-60h1, si:ch73-63e15, si:dkey-103d23, si:dkey-108k21, si:dkey-10f23, si:dkey-111k8, si:dkey-121a11, si:dkey-154p10, si:dkey-157g16, si:dkey-15h8, si:dkey-166c18, si:dkey-16p21, si:dkey-172o19, si:dkey-182i3, si:dkey-185e18, si:dkey-18a10, si:dkey-19b23, si:dkey-205h23, si:dkey-207l24, si:dkey-210j14, si:dkey-21c19, si:dkey-21o22, si:dkey-226l10,
si:dkey-237m9, si:dkey-23i12, si:dkey-240n22, si:dkey-253d23, si:dkey-256i11, si:dkey-261j4, si:dkey-262g12, si:dkey-27c15, si:dkey-30f3, si:dkey-37f18, si:dkey-42i9, si:dkey-4p15, si:dkey-66i24, si:dkey-77f5, si:dkey-79d12, si:dkey-7e14, si:dkey-88n24, si:dkey-93h22, si:dkey-94l16, si:dkeyp-104f11, si:dkeyp-110c12, si:dkeyp-11e3, si:dkeyp-121d2, si:dkeyp-26a9, si:dkeyp-2e4,
si:dkeyp-35e5, si:dkeyp-53d3, si:dkeyp-68b7, si:dkeyp-84f3, si:dkeyp-97b10, si:rp71-1h20, si:rp71-45k5, si:zfos-128g4, si:zfos-44a5, siah1, sik1, sik2a, sik2b, sim1a, sim1b, sinup, sirt2, six1a, six1b, six2a, six2b, six3a, six3b, six4a, six4b,
six5, six6a, six6b, six7, six9, skia, skib, skp2, slbp, slbp2, slc43a3a, slirp, sltm, smad2, smad4a, smarcal1, smarcb1a, smarcc1a, smg1, smu1a, smu1b, smyd2a, smyd2b, snai1a, snai1b,
snai2, snai3, snapc5, snd1, snip1, snrka, snrkb, snrnp200, sox11a, sox11b, sox12, sox14, sox17, sox18, sox19a, sox19b, sox1a, sox1b, sox2, sox21a, sox21b, sox3, sox32, sox4a, sox4b,
sox7, sp1, sp2, sp3a, sp3b, sp4, sp5a, sp5b, sp5l, sp7, sp8a, sp8b, sp9, spast, spdl1, spen, spi1a, spi1b, spi2, spic, spop, spopla, spoplb, sprtn, sra1,
srfa, srfb, srfbp1, srpk1a, srpk1b, srpk2, srpk3, srrd, srrm4, srsf6b, ss18, ss18l2, ssbp2b, ssbp3a, ssbp3b, ssbp4, ssuh2rs1, stk11, stk17a, stk17al, stk17b, stk33, stk35, stk35l, strbp,
sub1a, sub1b, sufu, sumo1, sumo2a, sumo2b, sumo3a, sumo3b, supt5h, supv3l1, surf2, suz12a, suz12b, swap70a, swap70b, swt1, synpo2b, synpo2la, synpo2lb, tada2a, tada2b, taf15, tal1, tal2, taok1a,
taok1b, taok2a, taok2b, taok3a, tardbp, tardbpa, tbp, tbpl1, tbpl2, tbx1, tbx16, tbx5a, tbxta, tcerg1a, tcerg1b, tcf12, tcf20, tcf21, tcf25, tcf3a, tcf3b, tcf7l1a, tcf7l2, tcima, tcp10,
tdg.1, tdp1, tdrd3, tdrd9, tead1a, tead1b, tead3a, tead3b, tefa, tefb, tenm4, terf2ip, tert, tet1, tet2, tet3, tfap2a, tfap2b, tfap2c, tfap2d, tfap2e, tfap4, tfcp2, tfcp2l1, tfdp1a,
tfdp1b, tfdp2, tgs1, themis, thoc1, thoc7, thraa, thrab, thrb, thyn1, ticrr, tigara, tigarb, timeless, tle2b, tle2c, tle3a, tle3b, tle5, tma16, tnfaip3, tnksa, tnksb, tnni3k, tob1a,
tob1b, tomm20a, top2a, top2b, top3a, top3b, topbp1, tp53bp1, tp53bp2a, tp53bp2b, tp53inp1, tp53inp2a, tp53rk, tp63, tprkb, tra2a, tra2b, trappc2, trh, trib1, trib2, trib3, trim8a, trim8b, trip13,
trip4, trmt1, trmt1l, trmt61a, trmt9b, trrap, tshz1, tshz2, tshz3a, tshz3b, tsn, tsnax, tssk6, ttbk1a, ttbk1b, ttbk2a, ttbk2b, tubg1, uba52, ubap2a, ubap2b, ubap2l, ubb, ubc, ube2c,
ube2ia, ube2ib, ube2ka, ube2kb, ube2na, ube2nb, ube2t, ube2v1, ube2v2, ube2w, ube2wb, ube2z, ube4a, ube4b, ubl5, ublcp1, ubp1, ubr5, ufm1, ufsp2, ugdh, unga, ungb, usb1, usp14,
usp16, usp3, usp37, usp44, usp7, utp25, uxt, vcp, vdra, vdrb, ved, vezf1a, vgll2a, vgll2b, vhl, vhll, vps4a, vps4b, vps72a, vps72b, vrk1, vrk2, vrk3, vsx1, wbp2,
wbp2nl, wdr18, wdr27, wdr4, wdr48b, wee2, wrn, wrnip1, wt1a, wt1b, wtap, wtip, wu:fe17e08, wwp2, xiap, xndc1n, xpo1a, xpo1b, xrcc1, xrcc4, yap1, yars1, ybx1, yy1a, yy1b,
zbtb11, zbtb16a, zbtb16b, zbtb17, zbtb18, zbtb21, zbtb3, zbtb32, zbtb35, zbtb4, zbtb40, zbtb41, zbtb42, zbtb47b, zbtb7a, zbtb7b, zc3h10, zc3h14, zc3h4, zc3hc1, zc4h2, zfat, zfhx3b, zfhx4, zfp64,
zfpm1, zfpm2a, zfpm2b, zfr, zfr2, zgc:101130, zgc:110158, zgc:110821, zgc:112977, zgc:112998, zgc:113119, zgc:113149, zgc:113209, zgc:113220, zgc:113279, zgc:113294, zgc:113295, zgc:113343, zgc:113348, zgc:113424, zgc:113984, zgc:123305, zgc:136308, zgc:136493, zgc:136908,
zgc:152938, zgc:153115, zgc:153116, zgc:153990, zgc:162936, zgc:162948, zgc:162958, zgc:162962, zgc:162972, zgc:163077, zgc:165514, zgc:165515, zgc:165603, zgc:171310, zgc:171551, zgc:171673, zgc:171727, zgc:171775, zgc:171901, zgc:171929, zgc:172128, zgc:173552, zgc:173577, zgc:173624, zgc:173702,
zgc:173705, zgc:173714, zgc:173726, zgc:174263, zgc:174310, zgc:174314, zgc:174315, zgc:174653, zgc:174696, zgc:174704, zgc:174719, zgc:175284, zgc:193790, zgc:194336, zgc:56231, zgc:77151, zgc:77752, zgpat, zhx2a, zhx3b, zic1, zic2a, zic2b, zic3, zic4,
zic5, zic6, znf1001, znf1002, znf1005, znf1008, znf1010, znf1040, znf1041, znf1043, znf1046, znf1053, znf1059, znf1061, znf1064, znf1066, znf1068, znf1069, znf1070, znf1072, znf1073, znf1077, znf1078, znf1079, znf1144,
znf1147, znf1153, znf1154, znf1157, znf1159, znf1160, znf1161, znf1162, znf1168, znf1169, znf1171, znf1173, znf1177, znf1178, znf1179, znf1181, znf1184, znf1187, znf142, znf143a, znf143b, znf16l, znf207a, znf207b, znf280d,
znf281a, znf281b, znf296, znf341, znf346, znf366, znf385b, znf385c, znf407, znf408, znf423, znf451, znf45l, znf503, znf507, znf513a, znf541, znf569l, znf576, znf652, znf703, znf710a, znf710b, znf711, znf750,
znf76, znf770, znf827, znf830, znf971, znf982, znf989, znfx1, zpr1, zranb1a, zranb1b, zranb3
